SUM149PT
Homo sapiens, Harmonizome dataset Heiser et al., PNAS, 2011 Cell Line Gene Expression Profiles

Set type: cell line
Association: gene-cell line associations by differential expression of gene across cell lines
Measurement: gene expression by microarray

High expression (1908):
PCSK9, PCSK1, MAPK4, MEFV, WFDC2, PF4, ACTC1, CCL20, FBXO39, P2RX7, MCTP2, MSLN, LPL, SH3GL2, PODNL1, CXCL3, PDE3A, PID1, IL22RA2, RAB42, C1QL1, GLP2R, VGLL2, ALX4, C3AR1,
CXCL1, RRAD, TNF, INHA, PENK, ANGPT1, PDE4B, KCNB2, FSCN2, CDA, OR6K3, LGALS12, STEAP4, IL15, CMAS, KCNIP3, GNLY, CXCL2, PTGER2, DEFB123, KLRC1, PARP3, RRAGA, DOC2A, OR7A5,
PER1, DUSP10, SLC25A4, ENAM, CA9, LYG1, BTG4, NDUFA7, HYAL4, BEST4, FOXO1, SPTLC3, BRS3, OR8B4, MATK, OR6B1, TLL1, SMOC1, OR7A17, C1QTNF8, ATP8A2, CHST14, NNMT, OR11L1, ROBO4,
MTCP1, USP48, CCN5, TNFAIP6, KRT74, IL17D, SPEN, ZC3H12A, EXT2, AUH, AQR, LY6G6D, DCBLD1, AEBP2, MTHFS, CH25H, FAM27E5, PC, PARS2, PF4V1, SLC39A8, OMD, HES7, ELOVL3, GSX2,
TCP11L1, HSD17B12, CPM, BEST2, HLX, NSUN3, OR6V1, SUCLG2, PGC, SAA3P, DMAC2L, MTMR6, MTCH2, PAK3, CBFB, MPZ, FRS3, CNTN3, SLC22A2, TMEM45A, SFRP1, KCNAB3, ABCA5, NXF4, WFDC10B,
OR56A1, FABP3, SOD2, SCARA5, ENO3, ELP4, SAV1, SLC23A1, WFDC5, COL9A3, C3, DACT2, SSTR3, PPARGC1A, PPBP, MT4, APOC3, IGLV6-57, CD300LB, PTGFR, OR5AN1, OTOA, MEOX1, ZBTB25, ACY1,
MCF2, FOXE1, IDI2, BCL2L10, UROC1, DEPDC7, BTBD3, CEBPD, KCNK17, BORCS5, SVEP1, DMBT1, BEGAIN, SPINK6, PTPRO, WNT11, CASP14, NOL4, NPR1, ST6GALNAC4, ALLC, SLC7A7, IDH3A, PDE4D, OSBP2,
WNT10A, CST7, OR4D1, MKKS, ZDHHC23, HNF4A, KCNJ10, OR52E4, PKLR, SCN9A, FASTKD1, NFKBIA, MOCOS, G0S2, TASP1, C1QTNF1, CILP, OR2A25, ROM1, GSG1, QTGAL, KCNJ1, KRTAP13-1, NOL3, CD300A,
ROR2, TTC16, CCR2, FCN1, FMR1, RNASE11, MAFB, PROZ, BMP4, SPCS3, GAS2L2, NMBR, ERRFI1, MASP2, ZNF114, NFIB, APOL5, AMN, KRT84, KYNU, DCN, CETP, KCNJ16, PGK2, TARBP1,
GJA9, SNAI1, UGP2, HDGFL1, NSUN4, TMIE, ADAMTSL4, DTWD1, VN1R2, TMEM61, SLIT2, LATS2, ACOT11, TMEM185B, KRT25, AMY1A, PTGS1, GPR20, KRT79, TG, SPOCK2, VNN1, GPR61, ZNF536, GPR151,
C1RL, TSNAX, CYS1, SLC25A11, CPSF3, NKX2-3, HNF1B, SLC17A1, GPX5, ASB15, IRS2, RS1, DMRT1, KRTAP15-1, LRRC52, PDIA6, FMNL1, PIGV, TANK, ID3, NR4A3, IL23A, DES, GNGT2, PPP1R16B,
PI3, SLC22A12, NR4A2, CHRNA9, NELL1, TGM7, CACNB1, ANKRD2, PTP4A1, NCR1, SAA4, OSM, SLC34A1, KCNS2, MS4A6E, BTLA, PAPLN, ARPC5, OR4C11, TGFB2, ITGB8, HYI, TCF7L2, CRIP3, ALDH3B1,
AVPI1, KLHDC7B, PRAMEF1, DERA, UBASH3A, TMEM132D, OR6N1, ETAA1, CRYBA4, FOXG1, BMP5, PAPPA, ADGRG4, DEFB107A, SLC25A26, FBXL9P, GAS6, AZI2, SLC16A3, SERPINB4, KRT9, TREM1, ACADL, ZDHHC19, TFCP2L1,
CADM3, KRTAP10-7, NRN1L, SAMD10, RPA4, MUTYH, DLX4, MSC, IL21, EPAS1, ZNF770, OR52A5, PLCB2, OR2G2, CTSW, TMEM38A, OTOF, NLRC3, MYOZ1, NRIP2, CYBRD1, ZNF133, ASTL, PTPRN, FBXO2,
GPR4, E2F4, PIGP, DGAT2L6, BEST1, AIRE, STX11, CPNE6, SNCAIP, SIGLEC9, MGST1, OR10A5, PRM3, DCTD, IFITM2, L1CAM, NHERF4, OR10G2, MBD4, TRPA1, SLC39A5, OR1Q1, MYBPH, SYN1, GAS2,
HBB, HAND2, C5AR1, CSHL1, TEKTL1, ART4, TPPP2, SRL, ZCCHC17, NXNL1, PROK1, PMPCB, SPN, QSER1, SLC10A1, KLRC4, MYO7B, FOXI1, SPATA12, KLHDC4, MUCL3, PDE7B, PHF3, DENND1A, CMTM2,
KCNJ5, SMOX, LCE3C, SYF2, MUC17, SLC22A11, CHRNA2, HAAO, AGA, THNSL1, GNPAT, GUCY2C, RPRML, CNTN6, MAP4K1, KLRC3, PIP5KL1, LCE2A, ACADM, RAD23A, ZNF154, PDE4C, OR56B1, TMEM39B, ADORA3,
IL32, DLG5, TMPRSS3, LORICRIN, MAP2, ARV1, RAB11B, AMHR2, ZBTB16, UNC45B, DEFT1P, TTC17, CLEC5A, GPR3, TMLHE, XAGE3, GRM5, GDF3, LRIT1, GLP1R, GUCA1A, UGT8, CCR10, OR2B11, IMMP1L,
BTG1, CHST5, IFI44L, DISP2, SRP14, NUP58, SRI, ADGRE3, OR4F17, SORBS3, CNGB1, HYAL3, SLAMF1, RHOBTB2, RFXAP, AMY2A, PRICKLE1, OR1F1, SPATA19, CTRL, FLI1, ECHDC3, ALDOB, GZMM, LONP1,
CPAP, MT1F, TLCD3B, NDRG1, THNSL2, LALBA, ALPI, MNT, TNFSF12, PTPN22, DPYS, AIFM1, BCAR3, HSF2BP, CRTC3, EPS8L3, ZAP70, KCNV1, KCNE1, IFITM1, CCL18, FUCA1, TP53, MTR, CAPN3,
RXFP4, SIGLEC12, EXTL1, FLT1, OR4K1, HOXA11, ALKBH3, CLK3, TSHZ2, AOX1, FCRL6, SOX1, PYGM, BTN1A1, TIMM22, MNAT1, KLRC2, H6PD, SAMD5, MRPL12, PGK1, IGHV7-81, NOXO1, FADS6, PRKAG2,
CLCF1, OPTC, ACTL6B, OTUD7A, CLEC4M, KYAT1, KCNJ8, TRPM2, RPL3L, DHODH, CHN1, ST8SIA4, SCN1A, GSTA2, CSPG4, ADAM20, S100Z, TEX13A, GPR135, IFITM5, ENPP6, TEX101, IL10RA, MIA, C4BPA,
SIRT5, NDUFS3, TRPM5, AVPR2, CRYGN, EIF3M, SYCP2L, MRGPRX4, DEFB104A, FGFR1OP2, INSM2, KIF17, UGT2A3, CYB5D2, SYT12, FGL2, CCL11, JPH2, GFAP, TMEM18, EN1, DYSF, MTNR1B, ZNF414, TAFA1,
ABO, ALX1, CNFN, ACAN, RASSF8, OR10J1, MTTP, GPM6B, TAS2R60, EREG, PARD6A, PNMA3, FXYD4, HEXD, EIPR1, LBX2, RP1L1, LCN9, CLEC1A, SLC16A13, ISG15, RHOXF1, CCDC70, FN3K, DSCR9,
KRTAP13-2, SNUPN, UGT3A1, PLD4, POPDC2, TNIP3, RDH8, TAS1R1, OR5L1, KCNK1, SEC14L4, OR10S1, CHI3L1, SAFB2, SULT1B1, LILRB4, TNNC2, ALOX12B, FGFRL1, CLEC4G, SCO1, PLSCR4, TSPOAP1, COPS7A, CCDC42,
EMD, EDN2, NCAN, OR8I2, STC1, AMY2B, CIITA, ITFG2, LCE3A, GREM1, NFIL3, CABP1, CFP, CABP2, C8A, ASB7, SPATA8, NCK1, EGR4, TLR2, CRYAA, STOML3, GZMB, PDHX, HAND1,
UNC5C, OR2L2, SAP30, TSPAN10, FAP, NCKAP1L, THBS1, SLC2A5, ADAM17, SYNGR4, GLI1, MCHR2, TNFRSF11B, TERF2, COASY, ALDH5A1, HIPK3, TBX21, SERPINB7, LRRC55, SHD, PROP1, C8B, NDUFA8, CASP3,
PHACTR3, CTSZ, SLC10A2, COL25A1, FSHB, KRTAP19-7, PTPN6, OR56A4, ERC1, OR4D2, CRYBB3, KCNJ2, PRTN3, OGDHL, ACBD4, NPSR1, APOBEC2, SERPINB3, ANKRD37, NIPA2, NR1H3, CEACAM20, CDH17, KCNAB2, ADCYAP1,
SELP, SPATA4, ADAMTS7, CNKSR2, ADAM8, FGF7, CPVL, CLDN5, CCKBR, HHATL, DDHD1, OR13J1, MRGPRX3, DUOXA2, IL12RB1, PTPN7, PAGE3, TENT5A, IKBKE, SLC9A5, IGBP1, LIPK, CCDC17, GLT8D2, XRN2,
FUT2, TRADD, PRKRA, SFTPC, SYCN, DHRS12, TXLNB, PTCHD3, SLC26A9, STAB2, FGFBP1, INSRR, ZNF556, SIT1, CYP17A1, PRKAG3, SLCO1C1, MPG, GABRR2, TTC13, TNFRSF8, NPAS2, ATP6V0D2, PRLHR, KLK15,
CD5L, CMTM5, IRAK4, PLOD2, KRTAP10-1, FPR1, TRAF1, MAFG, CNTN1, MMP7, ZMYM6, SYT14, PTK2B, TRAF6, GRIA1, TBX4, PRRG1, UST, CARS2, PHYHIP, PRDX5, ARPC1B, MAP2K6, TLL2, ANP32D,
TBX20, ZAN, PDX1, MCAM, VMO1, HK1, MPL, XPNPEP2, SIRPB1, RPS6KA1, KSR1, TCFL5, INA, ALPP, GALR1, F8, AMIGO2, FBXO32, GABRA2, NEURL2, CSRP3, SAP18, PPHLN1, NID2, CCNA1,
HSD11B1L, COL4A3, COL12A1, GBP5, LILRB5, DCD, KCNH8, BGN, NEFL, SPON2, RHAG, P2RX5, CYP21A2, GPD2, HOXD10, RBP2, AGBL2, CES1, CD160, IL6, RIPPLY2, KRT82, ACTN3, GDA, CYP19A1,
GP9, FILIP1, IGHA1, CYP4X1, PRCP, MYOCD, LY96, LOXL2, OR2M4, RASSF1, C1QTNF5, LINGO2, OAZ1, ACRV1, ADAMTS9, CALML3, STAC2, CIAO2A, WDR91, CLEC10A, GSTA5, HDDC3, NFAT5, CSTF3, LPO,
PLA2G4D, MYF5, PUM1, WNT3, NEIL3, PRAMEF11, NOX5, RTBDN, IGLV1-51, TXNDC8, DENND4C, LRRC43, BATF2, ADCY7, TRPM3, SCN3B, ENPP7, GRIK2, PRPF8, CLEC3B, SLC13A3, PPEF2, MIOX, DPYSL2, FAM3A,
ANKRD17, DOK2, WFIKKN2, CMTM3, TMCO4, GPR88, GARIN4, OR7G3, GMPR, CPNE5, PITX3, HAO2, CST5, LIME1, PSMA7, RAPSN, LCN8, PLXNC1, RPS4Y2, SH3YL1, GNG3, OR4A16, FABP1, PAPSS1, ANPEP,
COX5A, SLCO2B1, NDUFAF1, CCR4, ADAM7, ZNF483, OR2T29, PNMA5, ATN1, MST1, DIO2, VSX2, CA7, GSTA1, ARHGAP9, MBD3L2, CPN2, HIC1, ADPRHL1, MASP1, MYOZ3, CCNL1, SUCLG1, NPY2R, ATP4A,
KRTAP19-3, TAS2R13, THOC6, OPRL1, ZNRF4, AKR1C8, KLHL34, PSIP1, ANKFY1, KIR3DX1, ADAMTS5, KLHDC1, NEUROG3, SCN4B, LTBP3, ESPNL, CNGA3, GRM6, GFRA4, ATOH8, KRT85, CTSC, SAA1, LDOC1, GOLGA8A,
TMEM169, SEPTIN12, OR52B2, IGHD, OR10A4, CSDC2, IAH1, FRMD3, GPR63, TMC2, EIF4G3, MTMR1, KCNK2, PLAT, TCEA2, CXCL5, HCRTR1, WDR64, TTTY6B, C1QTNF7, OR51E2, WDR87, SPAG7, FUNDC2, KCNK7,
STRA6, ECM2, ITGB2, TUBGCP5, CLEC12A, HERC2, NAT10, NR4A1, LILRA6, TAF1B, IARS2, PRMT8, MEGF11, TSHR, CYP7B1, LZTS1, ATP4B, TPST1, GRP, ALPG, STAG1, ZNF660, MRGPRD, GOLGA8B, FCRL1,
NMB, DLK1, BBOX1, PGM1, FOXF2, UCKL1, ASB9, TMEM154, SNTB2, SLC43A3, OR1D2, EDNRB, DNASE1L1, CYP4B1, NTNG1, ITIH5, TMEM107, HR, KCNJ15, GPR171, TMEM14A, SFTPB, NPAS4, LOX, FFAR1,
PRAMEF15, SPACA4, NOL10, MEP1A, MRPL34, TRPC5, PITPNM1, SMYD1, PRSS16, TRIM38, IFI27, ITPKA, PARP15, PFKFB1, FKBP2, SLC28A1, FOLR2, PRSS12, GANC, PROC, ARG1, ZCCHC13, ELMO3, DPPA3, TFEB,
PDHB, COL10A1, HSD11B2, HMHB1, CFHR1, EPB41L4A, IL13RA2, TICAM1, ADGRD2, DZIP1L, SIAE, HGFAC, OR6C3, OSBPL9, LRRC23, CACNG5, PRDX2, RPUSD2, EFEMP2, CA11, ART3, HLA-DPB1, COL8A1, PTPN5, AIFM3,
CCL14, SLC6A3, SLC71A1, CST11, FKBP5, CD180, JAKMIP2, GANAB, SGPP2, SIRPG, KCNT2, FCRL3, ICAM1, CCL13, SLC10A3, SPANXN1, FERD3L, ACOXL, IVD, CIDEB, DNAH2, EFEMP1, DNAH11, IFNW1, CCNDBP1,
GPR55, SDHB, KCNQ2, IRGC, GPHA2, TTC22, SGCA, HIVEP1, OR2L3, GRPEL1, HIF3A, FCER2, ABCG4, LY6G6E, FOXL1, IFNA2, GNAI1, PRG4, RPS6, ERO1A, SLC26A2, PEX14, DISC1, CLEC7A, SPRY2,
CNIH4, CYP27B1, FLT3LG, LHX8, TAF5L, SOCS5, SPIN1, CAMTA2, ACSBG1, LGI3, FCRL2, MSRB2, PNLIPRP3, COL22A1, PDE8B, TKFC, FBXO28, CREB3L3, PGBD4, PCNX2, TRIM44, MAP3K8, HTR7, ZNF358, SLC35C1,
DLX6, GALNT8, MYO18B, SPATA16, RAX, PARK7, ADAD2, CLEC4C, SCNN1A, SIGLEC1, PLSCR1, P2RY4, ASGR1, RFX4, TOMM34, EDN3, TSHB, CPA1, MRGPRE, CLEC4E, SLC8A3, COL20A1, MYO1F, GNRHR, MRPL16,
PDLIM2, ACD, TRHDE, ACTR6, PIK3R1, SECTM1, DPY19L2, SLC26A10P, FOXD3, C1QB, ZBP1, HMGCLL1, PTPRM, INHBA, OR5A2, IL33, COL16A1, BTBD16, SLC35A5, KRT81, ADARB2, FLRT3, ACP1, KRTCAP3, OR2A14,
UTS2R, STK33, AKAP4, IRF2, ELOA2, APEX2, EBF1, USP4, BIRC7, PTCRA, OR2S2, WNT8A, HRK, SLC22A16, ATP5MC3, NEGR1, MSH4, S100PBP, GPR32, SMAD6, LILRA3, CLP1, ADGRF3, PRRG4, SEC31B,
CSNK1A1L, TIMP4, TK2, KRTAP12-4, MLLT10, UBE3A, IL27RA, PTGDR, TPSG1, FXN, HAPLN4, NTRK1, SAFB, ANXA3, ADCYAP1R1, DGUOK, PROM2, USP43, PAX8, CCN4, PLA2G4A, STX1B, NDUFA9, CD28, HTRA4,
LDLRAD3, CYBA, BLK, KCNJ9, TMEM126B, IGLV1-36, MECP2, LCE5A, SLC25A34, ABCC9, CD70, CAPRIN1, TAL1, GPX7, PDE6G, FTCD, LIMCH1, CRTAC1, ASPM, CDX2, APOB, PDE6C, GML, FTMT, BICD1,
SH2D1A, ESF1, APOA4, HPDL, LMO2, SGCE, MMP9, ING4, CDKAL1, PRPF39, GPR152, GPR82, GLRA2, ARF1, SYT4, PON3, MYH6, DDX25, DENND2B, CRB3, BCL2L14, KLRG1, AVP, SPTBN4, ADGRA1,
TTLL11, ANGPT4, KRT73, PUS7L, PAX1, TAPBP, KLRD1, TREML2, SLC6A13, SLC6A12, L1TD1, LAMA4, IGHM, HDC, RBP1, CEBPE, SERGEF, FCRLB, NOAZFP, ABCD1, DSE, CFL1, ERICH1, NOD2, MMP27,
COL5A3, SLC14A2, SLC2A2, DNER, TPO, KRT38, ASCC1, ART5, SORCS3, HAPLN3, AVEN, TLR3, DPY19L2P1, TGM2, FADS1, ARID5B, DRD3, RNF145, ARFRP1, NOVA2, RGS8, TYW3, EXOC8, CACNA1E, HTRA1,
NID1, ST20, OR2D3, MMP20, HKDC1, MTM1, CFAP52, PIWIL1, CXCL10, SLC22A6, SPATA3, SIGLEC10, IQGAP1, CFH, UCN, PLXDC1, PROK2, UBTD1, RNASE13, MMP26, FAM90A1, GJB5, ABI3, FAM9B, TCF23,
F2, LRFN4, OR3A1, PYGL, GAD2, HSD11B1, NSDHL, GBGT1, SLC41A3, BTBD8, FCAMR, OPRM1, COL15A1, SCT, SIX6, DARS1, RWDD2B, WDR86, MBOAT4, BMP2, SCN2B, XKR5, DNAH9, MYOC, FAM131C,
PCDH12, RARRES1, SLC16A5, ADAMTS1, SCARF1, XPO4, RGS7, LCTL, PMS1, TSGA10IP, THBS2, PHB2, SP8, SPNS3, TLCD5, MDFIC, NFIC, PEX11G, ADCY4, ITGBL1, SLC12A3, SLC13A1, IGSF22, CDKN1C, TEK,
TCP10L3, GMFB, KCNH6, HLA-DRA, INTS10, ABCA7, BEX1, HSPA12B, COX6B2, NKX2-6, BTNL3, SIGLEC5, PARP4, OASL, CDH20, DUSP19, OR6C6, AMBN, KCND1, ADAM2, PTGS2, SFXN4, KCNK16, NAPSA, ITGAX,
IL18, TRIM17, WIPF1, CSMD2, EPGN, GPRIN3, FOXR1, GPR179, OTUB1, KLHDC8A, TAS1R2, ATP6V1E2, CD53, CLSTN3, PRUNE2, CPLX2, BICD2, UNC5CL, INHBC, OR5D3, KCNJ4, VEGFC, IL1RAP, KRTAP4-3, HAL,
OCA2, GALNT9, GLRX, IGFL4, TSSK3, PLA2R1, SLC22A10, CCDC68, PYCR2, ESX1, TEDDM1, TULP2, MARVELD1, DCX, AZU1, WFDC12, GSTA3, LIN7C, ZDHHC5, PIK3CD, LYPD2, SHBG, CYFIP1, STAB1, EYA3,
CLEC9A, CRB2, SLC25A35, PLPP7, PHKB, MAP2K3, SERPINB8, WSCD2, CD200R1, APOL4, KLHL1, ITGA1, RGR, KCNA2, FBXO3, OTOS, FN1, MED21, MYBPC3, DLAT, OR4A5, CD3D, SART1, LOXL1, GIMAP6,
FMO4, GLIS2, TFDP1, NT5M, AGTRAP, KCNA4, VAMP2, OBSCN, VCY, ZFYVE27, OR6F1, IDH3G, INSL4, CLCN3, TAF8, RHO, CRYBA2, GUCY2D, RDH12, CNN1, OR10AG1, PRRG3, LTBP4, RBMXL2, RFLNA,
IKZF4, KRTDAP, TMEM129, TSPAN3, DDIT4, CYP2C19, EIF2AK2, SPRR4, HOXA10, DLX5, WFDC3, WNT6, ZDHHC20, ATP2A1, KCNA5, HMGB2, GOT1, LCK, GPR142, PTMS, THEM5, CTRB1, CCND3, GYPA, KIR3DL1,
UGT1A1, CD59, CCDC63, RUFY4, TCP11L2, MAEA, DEGS1, SOST, GRAP, APOBEC3H, MRM3, PRSS33, ELAVL4, PCDH9, SLC39A12, WT1, IGFBP1, NPM2, LGALS14, OR1B1, RUNX3, SEMA5B, SLC60A1, NIP7, FBXO8,
CACNA2D4, AIP, PDE4A, PRKG2, ASCL4, PIGG, PZP, FNBP4, ADD3, PSMA8, PITPNA, IL4I1, KCTD8, SEZ6, OR52W1, NINJ2, GJA4, KAT14, ETFDH, MLN, PDE6H, LILRA5, DAZL, PDE6A, GRAMD1B,
CBLIF, MEIS1, UBQLN3, PNPT1, OR2AJ1, HMGCL, PNPLA3, AK1, PPME1, PILRA, DCST1, ACTG1, PSD, AMPD1, KCNC4, OVCH2, NCKIPSD, CCL23, TRIM35, PI16, OR8D1, ICAM5, FBN3, GABRE, RASGRP4,
PLEKHA5, EGLN1, TBC1D5, PTGIR, H4C7, DEFB117, OR2T10, MFAP4, PDE1B, FOXP3, CD300LG, SOCS4, SPIN2A, DEFA7P, SERPINI2, OR1L8, PDE1A, NOBOX, NKX6-2, PTPRU, DND1, TUBGCP4, ATP5F1D, PSMB10, IRAK1,
RNASE12, IFT122, CAT, TAS2R38, CSNK1E, TRMT5, CREBL2, RXFP3, SERPINA2, PPY, OR4C15, FBXO11, AKT3, TULP1, IL10RB, MRPL46, OR2M5, DEPDC5, PSMA3, ATP8B4, ATR, GIMAP1, NKX6-3, DACH2, FBXO44,
RBPJL, NGB, SAMD14, MYH3, RPL10L, MDH1, MECR, WDR74, RNF150, TBX18, RNPC3, TENT5B, KCNC2, MAPK8IP3, TTC4, PPP1CA, OR13C5, ADCY8, MYH8, KRTAP10-8, IL9R, CIMAP1C, ELSPBP1, PNN, HOOK3,
OR51I1, KCTD12, NMNAT2, IFNA6, KCNK12, BCL6B, GCG, CRIPAK, COL9A1, CETN1, KLF13, SPRED1, GPC6, CD1C, CALCB, MFN2, LANCL3, USP33, PAAF1, SLC2A7, HK3, RGS19, POU1F1, ZMYND15, WNT8B,
GALR3, ARL6IP6, NPHS1, PAGE2, PTPRCAP, MRGPRG, LILRA2, CPNE1, ZCCHC14, SERPINF2, BRDT, GPR148, SIPA1L1, IFIT1, PRPF38A, WAS, UTP4, WRNIP1, FAM20A, TRBV3-1, IL21R, ANGPTL3, GPR50, LCE4A, OR5F1,
IHH, TIGD4, HLA-DOB, MYO15A, CA10, MRPS25, DKK2, GPRC5A, SERPINA9, OR4S1, MBD3L1, OR5AC2, CEACAM4, ZFP42, LGALS3, GFOD1, SIX3, PDE8A, GARIN3, EPHX1, NTSR2, CLEC11A, SLC7A9, OGT, CETN3,
SCUBE1, ZFP64, ZC3H12C, GHSR, GJB4, TAF1, HRH4, LAIR1, ARHGEF15, SLC45A2, ADAMTS8, OR10J3, PIWIL3, DPEP2, GEMIN4, CRYGC, ATG3, CACNA1S, SLC39A4, CCL26, FSTL5, FLNA, LETMD1, PRM1, TNIP1,
FREM1, RTL8A, KRT71, MADD, CACNA1F, LENEP, THAP6, HRC, BCORL1, SLC23A2, HSFY1, HRH3, PTPN12, KLHL23, SLC25A3, ONECUT1, PLA1A, KLHL10, POU2AF1, WFIKKN1, ANKMY1, ACAD10, CEACAM21, LCN10, GPR19,
TSPY2, EML3, ATP1A2, COL8A2, CHD3, ADRA1D, LRP5L, MYD88, DSG4, SLC25A12, USP50, USHBP1, BSG, NPTX1, AQP2, VPS26C, PIGR, SERPINA10, TLCD3A, H1-8, TMEM190, ADAMTS3, KRT77, LDHB, ROBO3,
CA5A, CSRP1, KIAA0753, HSD3B2, PPP2R2A, ZSCAN4, MSRA, MAP1LC3B, RTP3, ERN2, FSCN3, EMG1, NAPSB, ZDHHC1, SAMD4A, NARF, RPL28, GUCA2A, CEACAM19, PCK1, CLDN7, POU2F2, GPR101, SPANXN3, CYP8B1,
TDRD7, SCNN1D, NUDT6, LRTM1, KIRREL3, SF1, KLHL6, SLC46A2

Low expression (1007):
LNPEP, NUDT12, CLPTM1L, STK11, TESK1, CCPG1, ZNF622, MTMR12, TTC33, USP46, MTMR14, SPAST, ZNF174, SCFD2, VPS16, CREB3, UBE2D2, FIP1L1, RNF38, OTUD7B, IQGAP3, H1-4, GOLPH3, GRHPR, SLAIN2,
WDR70, SRXN1, STRN3, USF1, ATG4A, DHX40, MARCHF6, NUDT4, ZBTB35, H1-10, LMBR1L, GNA13, YY1AP1, AKR1A1, ANKRD54, ZFR, SEC61A1, NDUFS6, REST, FILIP1L, TNRC6C, PSMC4, RELL1, CLTA, SNX11,
TSC1, TRIM24, DCUN1D4, USP20, FOXN3, MFSD11, RNF185, TRIO, CEP350, CYLC2, NSUN2, OR1A1, SCAMP3, ADAM10, GALNT1, DAP, INPP4A, YKT6, TAF9B, SLC61A1, AMACR, NFXL1, TFIP11, RAD1, GBA2,
ZNF234, GNA12, PAIP1, GPAM, LMBRD2, TOM1L2, PFDN5, RPS6KC1, RNF216, MYADM, CSNK2A1, NIPBL, PRPSAP1, PSMF1, ARHGEF11, COP1, CDR2, USP3, H1-2, VLDLR, COG3, RNF111, SEC16A, TMEM131, VPS45,
NKAP, PPIL3, ZNF263, H1-0, CCT5, INSR, BMPR2, ZBTB5, MRPS30, EIF2AK1, NRBP1, WFDC11, PI4KB, TCAF1, PHTF2, KCNJ13, INTS12, SPATA7, MEGF9, PRRC1, POLR2B, SF3B5, ENSA, H2AC20, OCIAD1,
TCF12, CLCN5, INTS3, USP30, CRTC2, TOR3A, SLC25A16, CAMSAP1, GAB1, UBQLN4, CCND1, WDR20, RALA, POMT2, NUP155, BRF1, TSLIG3A, FRYL, FAM20B, SRP54, SSNA1, AP2S1, FANCG, RAPGEF1, NUDCD3,
PPIL2, EDF1, B4GALT3, CCDC117, PIAS3, GAN, RGS10, CANT1, PSMD4, RABEP1, NDST1, SIPA1L3, GUSBP1, MORC4, NF1, ZNF777, ZNF45, MAPRE3, CENPL, ZNF284, TIMELESS, SIRT2, ZNF433, SRD5A1, FBXW11,
PEPD, VPS72, MTRR, SUB1, ZNF17, RFFL, SRP72, HERC1, KDELR2, NFKBIB, SRP19, ATG16L1, TMEM147, TSPAN33, NUDT13, HINT2, VPS13C, GCNA, POGK, TBC1D9B, CASP2, RAB4A, WEE1, SAR1B, TPM1,
PTEN, H3C14, ABHD5, RGS1, SLTM, PAF1, NAGK, EXOC1, PAPOLA, WIPI2, ZNF346, GTF3C5, FIGNL1, FASTKD3, SESN2, GRB10, RNF141, DEFB125, ZCCHC7, CEP135, GOLGA3, UNC13B, EIF3B, NUCB2, CSTF2,
SLC25A30, FCHO2, SF3B4, UPF3B, TMC7, GPR141, OR8U3, ALS2, APH1A, ZNF227, DCLRE1A, MSX2P1, RBM42, CD2BP2, CBX4, CCDC112, ILF2, MRPS7, RDH10, CCM2, SHB, ATG10, PLAA, HS6ST1, PGGT1B,
SEC24C, HCFC2, GON4L, SLC1A5, PREB, PRKAB2, DHRSX, APC, SAP30BP, NR1D2, SMG5, TARS1, LMAN2L, SEC24D, GPHRB, TMEM165, H2AC1, PCDHB5, TMPO, INTS1, CPD, CYB561D2, USP47, STAM2, PIK3CA,
UBE2J1, TTC7B, LZTR1, HAS3, DLG1, ADAR, RNF130, MARS1, IQCK, APPL2, EEF2K, ZNF530, H2AC21, ICMT, GLTP, SLC12A2, CHIC2, HNRNPA0, ARFGAP3, PEA15, ZNF20, SLC35A1, COPA, VAMP4, LARP4,
FAM111B, SYAP1, NME6, BRCA1, ARL15, ZCCHC10, FAHD2B, CALCOCO2, PGBD2, TEKT3, LRRC8E, RAB8B, STARD3, BLVRA, TAOK2, DUSP18, BRF2, FAHD2A, PSMG3, CD164, NEK11, HMGCS1, SUPT6H, AZIN1, TARS3,
DAPK3, NOSIP, HM13, ZNF615, SEC22A, ZNF565, ZNF2, MAN2A1, ZNF223, KHDC4, ZNF30, COPS5, LIN37, RAB15, PRCC, HAX1, PSMD8, ZNF398, AP2A1, CLTC, MELK, CKAP2L, TMED8, RB1CC1, SNW1,
SLC38A12, ZNF519, PACSIN2, SENP2, AP1G1, NSMCE2, LTBP1, MARK3, ULK4, GPATCH1, NUP214, SDC1, CCDC134, PRKACB, EXOSC3, ARID2, ATRIP, ZNF221, DDX24, PPP1R12C, ENC1, ANKRD50, NGDN, DNAJC13, ALKBH1,
CFAP263, DIP2B, EXOC3, RHPN2, SCRN3, CBX6, UBN1, NDUFA3, UHMK1, ARFGEF1, ANKRD12, LIN54, PSMB5, SLC9A7, SEC24A, CCDC127, PAK2, CDC42BPB, DAAM1, PSMC1, SEPTIN8, PSMC5, MED10, RPS6KA5, DOLPP1,
WSB2, SGSH, CCDC22, GSK3A, ANXA6, ZNF420, PSMB4, PSAP, LSM5, NUMB, TMED9, RPL37, MCRS1, PITPNC1, MORC2, CTR9, GPATCH4, CCT3, SPTY2D1, GNPTAB, RUBCN, MAPK6, TFPT, PSTPIP2, MS4A6A,
RGS12, RETREG2, AP3D1, BBS5, STRN, PPP4R3A, ZNRF2, SEL1L, MTAP, OSBPL11, ZNF706, ZNF410, VPS41, MON2, PI4KA, PUSL1, ITSN2, LEO1, OR4C16, CCDC125, COBLL1, EDEM3, GFUS, RAB24, CADM4,
PPAT, TOP2B, AP1B1, CENPO, PMM1, TLN1, ZNF136, LIN52, VRK3, DVL3, PEMT, MED7, SQLE, CSNK1A1, TMEM67, MYO5A, AMFR, MLF1, RBM10, CREB3L2, CLPTM1, RPS27L, SLC35F5, GLUL, BCAS4,
PCDHB4, SAP130, PTOV1, ZER1, MRPL41, VEZT, TICAM2, MDM2, PUM2, EEA1, MATR3, OR5AK2, RAB5C, SAXO6, SCGB1D2, CDC34, CLU, CCDC6, LHFPL2, PRAMEF2, HYCC2, TBC1D20, ZNF211, CLOCK, CDC42SE1,
SNF8, ZNF32, SGPL1, CLIP1, JAK2, RANGAP1, PMVK, SAE1, RMND5B, STK36, STRN4, GTF2A2, ATP13A2, MARCHF3, RNF152, TBC1D12, EWSR1, RB1, OSBPL8, SURF4, LIMA1, COPS4, RBM15B, JARID2, LDB1,
TNKS2, AMIGO3, MAF1, GFM2, KCTD10, NCAPH2, DNAJC9, FBXO10, PRPF31, ZBTB33, MRPL36, TMTC3, MSX2, TOP3A, TEX9, DERL1, JTB, GPRASP1, TOR1AIP2, ZNF765, RCBTB1, PIP4P1, DGCR6, MSTO1, USP42,
FRMD4A, SLC2A8, PDCD2, EML1, RAC1, ENTPD5, SFXN2, IQCE, MBIP, SIRT4, TKTL2, SCYL2, CAND1, TOR1B, DYRK2, MTX1, VPS28, TSPYL1, POLE, JAK1, FBXO36, ZNRF1, ZNF654, SSR2, MRPL43,
DYNC2I1, GTF2A1, CARS1, PEBP1, DCTN5, ZWINT, TSC2, OR9I1, ZNF548, HNRNPA2B1, ZFP30, E4F1, SLC25A44, NR0B2, DIP2C, CXCL13, GBA1, TBK1, LMX1B, EXOC7, LRP3, CTNNBIP1, GRB2, MARCKSL1, EVL,
JCHAIN, SCGB3A2, TOX4, ZNF222, POLD2, LRRTM4, SNTA1, DAP3, HTN3, MAGEB18, ZNF600, BCHE, MRPL9, STRBP, CBX1, HUS1, MUSTN1, GNA11, KLF10, DDX3X, TRAIP, PTPA, MTBP, UBE2L3, CHCHD6,
ACOX1, HSP90AA1, AFP, RAB10, TSPAN17, PARP2, MTMR3, SLC26A11, GPR107, PJA2, ZBTB11, RNF40, GARNL3, ZSCAN21, ARMCX5, GBF1, MINDY1, CDC50A, SEPTIN9, ZFYVE21, PCDHB8, IQSEC1, CDKN1A, PHF20L1, PARP11,
NSMCE1, TTYH3, SMARCD1, ZNF589, METTL1, ZNF461, TMEM41A, SCAMP1, SLC36A1, WAC, EAF1, USP38, RNF10, EGLN2, CLASP2, CDC25C, SLC35B1, SETX, PYGO2, EPB41L4B, TSC22D2, CHFR, IRF2BP1, POGZ, OR9Q1,
MAD2L2, LIG3, FAM53B, HINT1, ZNF354B, GATAD2B, SERINC5, ESPL1, TPK1, PHF20, APOO, CUL4B, EIF4EBP1, GGA3, SLC10A7, CCDC126, RIT1, ANAPC2, EIF4EBP2, RNF25, IFNB1, KLHL22, ZNF84, NUBPL, PLCG1,
CENPH, ARHGEF10L, ZNF713, UBL3, TGFBRAP1, AHCY, ALCAM, UBE2A, ADRB3, SLC4A7, POLR2L, HEATR5B, DGCR8, COG1, OR7C2, GPBP1, SEC31A, PKMYT1, OXR1, ERAL1, EAF2, RACGAP1, PPP1R12A, PABPN1, DENND4A,
TP53INP1, MICALL2, DUSP5, SPATS2, SNX3, SLC18A3, GOLGA4, AP3B1, SH3BGRL2, SESN1, EIF2B2, ZNF77, EEFSEC, TRAK2, MAPKAPK5, VPS50, ZNF776, CPEB4, TRIP4, GPR31, TSEN54, SMTN, SNX27, ZNF71, NOTCH1,
PSMD9, KLHL7, RAP1B, PKP4, SLC35E3, TNFRSF6B, MED27, DAGLA, WDR55, CMBL, ANKRD44, TSPAN13, TXNDC15, FBXL6, SRD5A2, PODXL2, STXBP4, IGSF3, RBM24, ZNF74, TCEA1, SGMS1, CAPN7, FYCO1, DNMT3B,
ECD, MORN2, SFPQ, GRK6, MCM5, SMARCC2, ERO1B, TTC5, RAP1GDS1, UCK1, RAB7A, SPAG5, HIVEP3, POLR1E, FLAD1, ZNF224, REPS1, SPATA6, ARMCX6, GARS1, BLOC1S1, SSBP1, TELO2, KPNA4, PACS2,
POLR3C, DDX5, ZNF540, OR8B2, TRAFD1, OR51B2, PAICS, MEIG1, BLOC1S2, TMF1, CDK7, DNAJC3, ERP29, DGCR6L, DDX42, DOP1B, MORF4L2, MTSS1, ST3GAL1, ASB6, PREPL, AP4S1, SCNM1, CHCHD1, RTL6,
ZNF225, TARBP2, TMEM177, LRRC47, SEPTIN7, CCDC92, LENG1, GIT2, PI4K2B, GEMIN7, DEDD, CRKL, APOL3, ZNF441, NRBF2, KLHL18, NECTIN2, PSMD3, SELENOW, PCLAF, THAP2, S100A11, WASHC2C, PPP5C, FBXO4,
MOCS1, COIL, DHX57, DOLK, ERN1, ZC3H14, LRP10, KIF11, KIF2A, USP37, TAX1BP1, RNF139, SLC17A5, USP51, TOPBP1, SEMA3E, AKT2, EZH2, PIGA, SENP5, NAP1L3, SIRAL2, MPHOSPH6, FGF14, ESS2,
RPA3, PARD6G, SMAP1, STOM, TSPAN5, ZNF440, BNIP1, EPHA4, ZNF70, AHSA1, ZNF324, ATAD2, ABHD4, TAC1, SYNGR2, BAZ2A, PPFIBP2, ATF4, OR56A3, KLF4, KITLG, TBCCD1, TUFT1, UBTF, OTUD5,
GSTCD, IPO4, PPIA, NUBP2, CPA2, PSMD11, WFS1, AKT1, ARMC1, PIGQ, SPRY1, CSNK1G1, PGM3, PSMD1, TMEM63C, ADCY9, MRPL53, VPS8, PTBP1, LSM1, ADCK2, PSME2, STXBP5, DEUP1, MINDY2,
CCDC107, QRICH1, SOCS1, LATS1, ZFAND2A, GK, CPSF1, ARL6IP4, ARID1B, NEK10, ZMIZ1, ORMDL3, PLCXD1, SNX6, GNAO1, ZC3H7B, XBP1, PRDM2, MRM2, CBX2, MCM2, RNASE4, DSN1, TUBGCP6, CDKN2A,
SOCS7, CIRBP, SCARA3, SEPHS2, RPS6KB1, ZNF567, HARS2, FRAT1, MTFR1, DICER1, HARS1, ARMCX3, DMWD, TUBD1, TBC1D15, ZNF432, SEC13, SUZ12, CCL28, FUT8, PIGX, ERBB2, FMNL3, PCDHB2, INPP5F,
DNAJC10, ZBTB48, REEP1, GLO1, PRPSAP2, EMCN, GPR160, PLEKHA8, NDOR1, YTHDF3, ZNF805, AUTS2, IL17RA, ACSM3, ZBTB7B, OFD1, CYP1A1, ZNF471, LEMD3, CDC6, TFPI, UNK, FEM1C, GPSM1, CNTN4,
EIF4EBP3, COX8C, MIPOL1, NQO1, CEACAM6, MPP2, PCDHA2
